Organism: Homo sapiens
Source: Enrichr library lncHUB lncRNA Co-Expression
Set type: genes whose expression correlates most with the named gene across public RNA-seq samples
Resource: https://amp.pharm.mssm.edu/lnchub/

Genes (100):
DRICH1, SPTLC3, TCTN1, TNFSF12-TNFSF13, DOC2A, LRRC41, OCIAD2, CCDC191, ZNF248, BICC1, WDR91, CREB5, ZNF19, KIF12, PLEKHH2, SOSTDC1, DZANK1, RNASET2, DNAJB13, CCDC30, STK36, NHERF4, UGT2A3, BIVM, SLC22A5,
KANSL1L, LYG1, ITM2B, PTH2R, ENTREP2, IFT122, CCDC198, PLXNB1, DYNC2I1, RNF207, AGBL3, TRABD2B, RAB36, CCDC40, DRC7, NIT2, KCP, RBPMS, CDK10, ITGB8, EPS8L2, HNF1B, PILRB, LIAT1, DRC4,
LRRN4, CNKSR3, SEC14L6, CCDC148, CLTRN, DYNC2LI1, SPMIP1, CYREN, FAM149A, GALNT14, PKHD1, TMEM139, SLC2A9, CCDC146, PKD2, CFAP96, AGBL2, NPHP1, ZNF320, CNDP2, DRC3, IQUB, PJVK, ENKD1, TPK1,
TNFSF13, ASRGL1, SULT1C4, ABHD11, CATIP, PGGHG, GALNT11, CFAP70, PAX2, SLCO4C1, CDH6, LRRK2, TTC21A, COQ9, PAPLN, TSNAXIP1, MDH1B, HOXA3, ZNF611, ANKS3, PDZK1IP1, CFAP91, RHEX, ZNF83, MYOCOS

Gene set: LINC00621
